Organism: Homo sapiens
Source: Enrichr library Rummagene transcription factors
Set type: gene sets mined from supplementary tables of open-access papers
Resource: https://rummagene.com/

Genes (439):
LRRTM1 FAM222A CPNE5 CHRNB2 S100B TNIK CADM2 FCHSD2 KCNJ10 OPCML OLIG1 THRA TSPAN3 RBM4 RUFY3 TTLL1 PODXL2 SORCS3 NTRK2 CLDN5 CDH10 DSEL ARHGEF9 DIP2B MRFAP1
OLFM2 SHROOM2 CRMP1 RFXAP PIK3C2B ELAVL4 PGAP1 NCAN BRINP2 PCDHGC3 SOX11 LRRC4B BEX2 SALL3 SOX21 SPINK7 APPBP2 SOX8 EBF4 TMEM121B CACNG4 NDRG4 SALL2 EPHB3 DACT3
ATAT1 BRD7 ADGRA1 TNK2 SCAMP5 LRRTM2 SLIT1 PCDH19 DPP6 CADM4 TUBB2B SYT11 CMTM1 MAPK8IP1 PDE6D PHYHIPL NOVA1 ENKUR MAP2 GLDC NLGN3 TAOK3 TLCD3B LRRN1 RALGPS1
WASF3 DISC1 CELF3 FGF14 RBM4B THTPA DSCAML1 PDE9A TSC22D1 TMEM178A ARC NXPH1 CNTFR SLC22A17 SCHIP1 CNTNAP5 CLIP2 ABCA3 AKAP7 KAT2B PACC1 LMTK3 TMEM108 CRB1 CERS4
PTPRZ1 JAKMIP2 RNF180 SHD MPPED2 SLAIN1 ARMH4 DNAAF19 PIANP SCG3 ENOPH1 VXN BMERB1 MARCKSL1 HIGD1B SLC35F1 LRP4 NALCN TMPRSS5 GDAP1 GTF2I AGAP1 LHFPL3 NOTCH4 SIRT2
MRFAP1L1 ADGRB2 DIPK1C GRIA3 VASH1 TSPAN7 PLEKHB1 SRGAP3 ZNF606 PDE4B PSD2 GNG2 MMP16 ZNF2 OLIG2 GPR17 SEMA6A ADGRL3 BCHE ETV1 ZNF287 ATP1B2 APCDD1 DGKI LRRC4C
KCNQ2 BRINP3 NOL4 TCEAL5 GRM3 KBTBD7 PID1 NRXN1 ZNF24 PRKD1 OMG PCDH9 CLASP2 KANK1 CHD7 NEU4 GPM6A GFAP TUB RIT2 AMZ1 INAVA UNC79 SLITRK2 B3GAT1
FXYD6 DSCAM CAMSAP2 NLGN1 MATN2 FYN PEA15 CDH20 LRRTM3 NCAM1 TMEM145 SHF MAMLD1 BRSK2 SEZ6L CREB5 KLHL4 MYH7 ATP6V0E2 PAPSS1 LUZP2 ATCAY GDI1 NRXN2 GRID1
FAIM2 SLC29A4 DUSP26 NANOS3 ASTN1 TSPAN12 B3GALT2 GRIA2 SCRG1 CLEC14A RUNDC3B TMOD2 RIC3 GAL3ST3 HEPACAM ZNF174 AQP4 ABAT NTRK3 DPF1 IL17D RHBDL3 EPHB1 CMTM5 ELAVL3
TNFRSF21 SYT17 BCAN MAGI2 FMN2 KHDRBS3 GRIK4 ATP9B FXYD6P3 EXD2 ZDHHC22 KAT7 ATP6V1G2 LAPTM4B ITPK1 CSPG5 CLEC4F PATZ1 PMP2 NOTCH1 TMEM121 LRP1B ID4 METRN LRRC3B
WNK3 NOVA2 TAFA5 KCNA2 DIRAS2 LMO1 LINGO1 TMCC1 NACAD FRY TCF12 DLL1 KCNJ16 MCF2L HIP1R STMN4 ACSBG1 FLRT1 CIDEC ZFP2 FGFBP3 PLXNB1 FAM110B SPSB4 TRIM9
PKNOX2 NKAIN3 TTYH2 HES5 CNP GNG7 HEY2 NTNG2 MAPT EPN2 SARM1 BSN RAPGEF4 FAM131B NPDC1 ASIC4 TMEM59L SMARCD3 PNMA2 KLHDC8A IGSF11 DLL3 NPAS3 BEX1 GPRC5B
ATP13A4 FAM181A VAX2 HABP4 MYT1 DNM3 LHFPL4 DGKB LIPE CXXC4 CNTN1 PSME3IP1 SHISA4 KIAA1958 TCF4 PLXNB3 AMER2 AIF1L HES6 HSDL1 SLITRK3 CTNNA2 KCNN2 PCDH17 ADGRF5
ASCL1 CACNG1 PACRG SLC52A3 CLIP3 FIBIN DNER COL20A1 COL9A2 RBSN DIPK1B MASP1 NKX2-2 NDRG2 ARHGAP31 ADGRB1 SLC24A3 TRIB2 ARNT2 TMEM169 APBB2 ARL8A ROBO4 ASIC1 UBL3
CA10 KIF19 TRAF4 KIAA1549 ESAM SLC6A1 KCNC1 RASSF2 ARHGEF7 SLC25A23 KCNIP1 ST8SIA5 RAB3IP NAV1 DDR1 PURG RNF20 CTCF MARCKS ACAD8 ADGRG1 GABBR1 NSG2 SEMA5A FEZ1
SHC3 SPARCL1 VSX1 GATM HOPX DCLK2 GDAP1L1 NKAIN4 POMGNT2 CCND2 POMT1 SCN3A SPACDR PCBP4 MATR3 RUNDC3A NCALD CASKIN2 GSG1L FHL1 APC2 CPNE2 EFNB3 PIK3R1 KLF15
CTNND2 ZCCHC24 ADGRB3 RFX4 TTYH1 QKI MMD2 PHLPP1 PLPPR5 PCDH10 NPPA RTKN PPP2R2B APBA2 WSCD1 FBXL16 GPM6B TTC9B LSAMP RFTN2 PTN PLLP GAB1 STX1B MYO10
EDNRB MEGF11 PLP1 CACNG7 RAP2A DMAP1 FAM107A PHACTR3 ZNF711 KCND2 RGCC GCSH BBOX1 CTTNBP2

Gene list: PMC4467436-oncotarget-06-6267-s002.xlsx-140527 cd44Cutoff txt-OLIG2-M OLIG2
Study: PMC4467436
